cAMP-dependent protein kinase inhibitor activity
Canis lupus familiaris, Gene Ontology annotations

Binds to and stops, prevents or reduces the activity of a cAMP-dependent protein kinase.

Identifier: GO:0004862
Parent terms: is a cAMP-dependent protein kinase regulator activity; is a protein serine/threonine kinase inhibitor activity
Aspect: molecular function
Evidence codes: IBA biological aspect of ancestor; IDA direct assay; IEA electronic annotation

Genes annotated directly (7):
- PRKAR2A (protein kinase cAMP-dependent type II regulatory subunit alpha): enables, IBA; IEA
- PRKAR2B (protein kinase cAMP-dependent type II regulatory subunit beta): enables, IEA
- PKIA (cAMP-dependent protein kinase inhibitor alpha): enables, IEA; IBA
- PRKAR1B (protein kinase cAMP-dependent type I regulatory subunit beta): enables, IBA; IEA
- RAB13 (RAB13, member RAS oncogene family): enables, IDA PMID:15096524
- PRKAR1A (protein kinase cAMP-dependent type I regulatory subunit alpha): enables, IBA; IEA
- PRKAG2 (protein kinase AMP-activated non-catalytic subunit gamma 2): enables, IEA
